Organism: Homo sapiens
Source: Probes & Drugs

Targets (4):
- ADORA1 (adenosine A1 receptor): cellular pActivity 4.54
- ADORA2A (adenosine A2a receptor): biochemical pActivity 4.34; cellular pActivity 4.92
- ADORA2B (adenosine A2b receptor): biochemical pActivity 4.34; cellular pActivity 4.92
- REP: biochemical pActivity 5.74

Compound: PD183383
